urinary tract obstruction
Mus musculus, Alliance of Genome Resources disease annotations

Identifier: DOID:5200
Synonyms: obstructive uropathy; urinary obstruction
Parent terms: is a urinary system disease
Child terms with annotated genes: ureteropelvic junction obstruction (4); hydronephrosis (12); urethral obstruction (19); bladder neck obstruction (12); ureteral obstruction (62)
Evidence codes: IEA electronic annotation; TAS traceable author statement

Associated genes (2):
- Adamts1 (ADAM metallopeptidase with thrombospondin type 1 motif 1): implicated, TAS (Adamts1<tm1Hku>) PMID:10811842
- Bnc2 (basonuclin zinc finger protein 2): implicated via orthology, IEA based on bnc2 (Dre)

Further genes annotated to more specific terms (84):
Abl1 Ace Adcy6 Adm Adra1a Agt Akt1 Arg1 Arg2 Avpr2 B2m Becn1 Bmp4 Casp12 Casp3 Casp7 Casp9 Cat Ccl11 Ccn2 Cfl1 Col1a1 Col1a2 Col3a1 Cyp19a1
Ddit3 Drd1 Edn1 Eln Fn1 Gfer Gja1 Gja4 Gja5 Gjb2 Gjb6 Havcr1 Hif1a Hsd11b2 Hspa5 Htr2a Icam1 Ifng Il1b Il1rn Irf1 Irf5 Keap1 Lcn2 Lum
Mapk1 Mapk3 Mmp7 Mmp9 Mtor Ngf Nos1 Nos3 Nppa Nqo1 Optn Pak2 Parp1 Pdgfb Ptger2 Relb Romo1 Scnn1a Scnn1b Scnn1g Sell Serpine1 Skil Sod2 Tbx18
Tbxas1 Tgfb1 Timd2 Timd5 Timd6 Timp1 Tnf Tnfrsf1a Tnfrsf1b
